# regulation of sarcomere organization

Organism: Caenorhabditis elegans
Source: Gene Ontology annotations
Aspect: biological process
Evidence codes: IMP mutant phenotype

Any process that modulates the rate, frequency or extent of myofibril assembly by organization of muscle actomyosin into sarcomeres. The sarcomere is the repeating unit of a myofibril in a muscle cell, composed of an array of overlapping thick and thin filaments between two adjacent Z discs.

Shown not to apply (1):
- mak-1 (MAP kinase-activated protein kinase mak-1): involved in, IMP PMID:25851606

Further genes annotated to more specific terms (12):
clp-1 cpna-1 pat-2 pat-3 pat-4 pat-6 unc-112 unc-15 unc-22 unc-52 unc-89 unc-97

Identifier: GO:0060297
Synonyms: regulation of sarcomere organisation
Parent terms: is a regulation of actomyosin structure organization; is a regulation of supramolecular fiber organization
Regulates: regulates sarcomere organization
Child terms with annotated genes: positive regulation of sarcomere organization (12)
